Organism: Danio rerio
Source: ZFIN single-gene phenotypes, by affected structure or process
Aspect: biological process

Genes whose perturbation gives this phenotype (3):
- amotl2a (angiomotin like 2a): (disrupted) TU + MO1-amotl2a ZDB-PUB-070303-6
- bcl2l10 (BCL2 like 10): (absent) WT + MO1-bcl2l10 ZDB-PUB-110524-33
- mid1ip1l (MID1 interacting protein 1, like): (process quality) mid1ip1l<t9792/t9792> ZDB-PUB-160312-8; (decreased occurrence) mid1ip1l<t9792/t9792> ZDB-PUB-160312-8

Further genes annotated to more specific terms (2):
- rab11fip5b (RAB11 family interacting protein 5b (class I))
- rab11fip5a (RAB11 family interacting protein 5a (class I))

Phenotype: cortical actin cytoskeleton organization
A process that is carried out at the cellular level which results in the assembly, arrangement of constituent parts, or disassembly of actin-based cytoskeletal structures in the cell cortex, i.e. just beneath the plasma membrane.
Identifier: GO:0030866
Synonyms: actin cortex stabilization; cortical actin cytoskeleton organisation; cortical actin cytoskeleton stabilization
Parent terms: is a actin cytoskeleton organization; is a cortical cytoskeleton organization
Child terms with annotated genes: terminal web assembly (2)
